thrombophilia
Homo sapiens, Rat Genome Database disease ontology annotations

A blood coagulation disease that is characterized by an increased tendency to form clots.

Identifier: DOID:2452
Synonyms: hypercoagulabilities; hypercoagulability; hypercoagulability state; thrombophilias
Parent terms: is a blood coagulation disease
Child terms with annotated genes: X-linked thrombophilia due to factor IX defect (1); heparin cofactor II deficiency (2); thrombophilia due to activated protein C resistance (4); thrombophilia due to HRG deficiency (1); thrombophilia due to thrombin defect (5); thrombophilia due to thrombomodulin defect (1); thrombotic thrombocytopenic purpura (12); disseminated intravascular coagulation (18); prothrombin deficiency (6); protein S deficiency (5); antithrombin III deficiency (3); protein C deficiency (6); X-Linked Thrombophilia due to Factor VIII Defect (1); Hereditary Thrombophilia (2)
Evidence codes: EXP inferred from experiment; IAGP association of genotype and phenotype; IDA direct assay; IEP expression pattern; ISO sequence orthology; ISS sequence or structural similarity

Genes annotated directly (21):
- ACTA2 (actin alpha 2, smooth muscle): IAGP from ClinVar PMID:25741868
- C3 (complement C3): treatment, ISO PMID:15986360
- C5 (complement C5): treatment, ISO PMID:15986360
- CBS (cystathionine beta-synthase): IAGP from ClinVar PMID:25741868
- CD46 (CD46 molecule): IEP PMID:23042280
- EIF2S3 (eukaryotic translation initiation factor 2 subunit gamma): IAGP from ClinVar PMID:25741868
- F13A1 (coagulation factor XIII A chain): EXP from CTD
- F2 (coagulation factor II, thrombin): EXP from CTD PMID:16628723; ISO PMID:21232185
- F3 (coagulation factor III, tissue factor): ISO PMID:15961065
- F8 (coagulation factor VIII): EXP from CTD PMID:16628723
- FGA (fibrinogen alpha chain): EXP from CTD PMID:8473507; IAGP PMID:10910940
- HABP2 (hyaluronan binding protein 2): EXP from CTD
- HLA-DQA1 (major histocompatibility complex, class II, DQ alpha 1): treatment, IAGP PMID:23454623
- KCNA1 (potassium voltage-gated channel subfamily A member 1): IAGP from ClinVar PMID:28492532
- MTHFR (methylenetetrahydrofolate reductase): EXP from CTD PMID:17493413; IAGP PMID:16570355
- PLG (plasminogen): IAGP PMID:8392398
- PROC (protein C, inactivator of coagulation factors Va and VIIIa): IAGP PMID:2437584; IAGP PMID:7881411; IDA PMID:24189967
- PROS1 (protein S): IAGP from ClinVar PMID:25741868
- SERPINA10 (serpin family A member 10): EXP from CTD PMID:15461625; IAGP PMID:15461625
- SERPIND1 (serpin family D member 1): EXP from CTD PMID:2214444
- THBD (thrombomodulin): EXP from CTD PMID:12139752; ISS from MouseDO

Further genes annotated to more specific terms (29):
- ADAMTS13 (ADAM metallopeptidase with thrombospondin type 1 motif 13)
- AP4M1 (adaptor related protein complex 4 subunit mu 1)
- ATP6AP1 (ATPase H+ transporting accessory protein 1)
- CD36 (CD36 molecule (CD36 blood group))
- CFI (complement factor I)
- CLCN2 (chloride voltage-gated channel 2)
- COL2A1 (collagen type II alpha 1 chain)
- EIF4G3 (eukaryotic translation initiation factor 4 gamma 3)
- ELANE (elastase, neutrophil expressed)
- F10 (coagulation factor X)
- F5 (coagulation factor V)
- F7 (coagulation factor VII)
- F9 (coagulation factor IX)
- GGCX (gamma-glutamyl carboxylase)
- GP6 (glycoprotein VI platelet)
- HLA-DQB1 (major histocompatibility complex, class II, DQ beta 1)
- HRG (histidine rich glycoprotein)
- IL10 (interleukin 10)
- IL6 (interleukin 6)
- MAPK10 (mitogen-activated protein kinase 10)
- OXT (oxytocin/neurophysin I prepropeptide)
- PC (pyruvate carboxylase)
- PKD1 (polycystin 1, transient receptor potential channel interacting)
- PLAT (plasminogen activator, tissue type)
- SERPINC1 (serpin family C member 1)
- SERPINE1 (serpin family E member 1)
- TFPI (tissue factor pathway inhibitor)
- TNF (tumor necrosis factor)
- VWF (von Willebrand factor)
